Phenotype: Dv3 neuroblast
Species: Drosophila melanogaster
Database: FlyBase phenotype annotations (phenotypic class, or the anatomical structure affected)
Description: Neuroblast 3 of the ventral deutocerebrum.
Identifier: FBbt:00005962
Parent terms: is a ventral deutocerebral neuroblast

Genes whose perturbation gives this phenotype (1):
- vnd (ventral nervous system defective): vnd<6> (embryonic stage 11) PMID:17038517; vnd<6> (embryonic stage 9) PMID:17038517
